# larynx

Organism: Homo sapiens
Source: Harmonizome dataset TISSUES Text-mining Tissue Protein Expression Evidence Scores
Set type: tissue
Association: protein-tissue associations from automated text-mining of biomedical literature
Measurement: association by text-mining

The modified upper part of the trachea of air-breathing vertebrates that in humans, most other mammals, and a few lower forms contains the vocal cords. (BRENDA Tissue and Enzyme Source Ontology, BTO_0001208)

Genes (873):
PDPN, SERPIND1, TP53, CENPB, MMP8, SERPING1, PDE8B, FN1, ATP12A, ATP4A, GDAP1, CALCA, CDKN2A, LVRN, MYH13, RO60, NOTCH1, FRYL, EGFR, DCN, BTNL2, MEOX2, GGNBP2, VMAC, SP100,
RNF112, SMUG1, CCND1, CD79A, MATR3, FRY, PCNA, TRIM21, GSTT4, GSTT1, TAC1, ENO2, CENPF, BIRC5, CDH1, NCBP3, HAS2, GSTM1, NBL1, SNRNP70, ZNF706, MAEA, CASP3, MYH6, FMOD,
TG, KNG1, LAX1, CDAN1, TERT, IMPDH2, SHF, STX2, NUMA1, PRTN3, FOXE1, TEF, VCP, TRPV4, CD6, ZNF135, MMP2, PTH, GSTM3, ADH1B, BAX, TOP1, MKI67, GSTA2, GSTA1,
GOLGA4, GSTA3, GSTA4, TOR1B, PSIP1, MOCS2, PGRMC1, ELN, BCL2, HAS1, IFNA1, IFNA2, NCOA1, CASP9, FBXL15, MMP9, FGF2, PTGS2, FGA, GIN1, ALPP, TNF, PROM1, ST8SIA2, STX1A,
CD44, COPA, FBLL1, SERPINB3, ALPG, ALPL, NUCLEOLIN, NBPF10, RIMS3, NBPF8, TRPV2, C1S, CYP2E1, HARS1, ACE, CD27, MMP1, GALNS, HAS3, MDM2, ALB, HERC1, B4GALT5, DHRS11, TFG,
HSPD1, ENO1, CYP1A1, ACTA1, HRAS, ANXA5, TRPV1, CASP8, SIRPA, NF1, PRX, GUSB, TRIM39-RPP21, VCAN, EEA1, KRT8, MTMR2, UGT2A1, TF, MARF1, EIF4E, SLC17A5, LTF, TGFB1, IFNA8,
B3GNT4, HS3ST3A1, THEM5, CENPS, KRT4, VEGFA, COIL, IGHJ3, SPAG11A, SBF2, TYMS, ABI2, CXCL8, CTSD, IDS, MPHOSPH6, RMI2, EIF3M, KLKB1, THAP1, ALDH2, SYP, LGALS3, GNAT3, PARP1,
ANKRD11, TNC, SPAG11B, NUP35, SUMF2, TARS1, AKT1, GOLGA3, HSF4, MUC1, CDK2, IL1B, PTEN, GALNT7, USP47, CA3, GSTP1, RPP25, ACP2, MFHAS1, RBSN, F12, CDC42, GAPDH, DOK7,
CA9, CYP2D6, MPO, SKP2, CHGA, MUSK, CNN1, CHD5, NBPF15, TMEM245, CCL23, HBA2, ID4, SEPTIN7P2, SETD1A, MPZ, DRAM1, S100A6, GNG7, GP5, RARS1, IFI16, ACOT13, C1R, MARCHF2,
KRT20, HDLBP, ECI1, GUK1, CD4, CAT, CYP2D7, ACAN, MX1, ACP3, COX5A, RPL31, DOC2A, KRT14, HSPA4, TMEM11, MMP14, HIF1A, KRT5, OAF, LSM5, USB1, NPY, CDKN1A, F2,
STAT3, DVL1, RNASEH2A, KRT7, NPS, SERPINF2, CD68, APOH, SOD2, ECM1, TDP1, ASAP1, ACHE, SPMAP2, PRF1, TRIM8, DLAT, CD34, MYC, RPL24, CSN1S1, MCM2, TNFRSF1A, PRSS22, TSPO,
SRR, DNAH8, FLNA, SLC2A1, HMGA2, RNF10, SARS1, CENPC, DUSP11, LMNA, LBR, RECQL4, FBXO17, USE1, NFKBIA, AR, S100A4, PLG, FHIT, KRT18, PHGDH, COPS5, ACKR1, CANX, CD2BP2,
MYCT1, TSR2, SPTLC1, CRP, POT1, ATP1A1-AS1, TRPV6, WDFY2, AHNAK, RPL23A, CCNB1, SLC19A1, SKP1, HDAC11, MET, DGCR8, ANK1, RFX5, HTRA1, MTOR, SP110, ARHGEF10, KIF20B, STX8, ABLIM1,
ANKS1B, PFN2, ULBP3, MCM7, IL6, TES, MYOT, ADAP2, EMILIN1, AIFM1, KRT6A, PSEN2, GLB1, TP63, CCNY, HBA1, SPIN1, XPA, HSP90AA1, ASPH, MIB1, SH3GL2, NDUFS7, CTPS1, CDK4,
TRMT1, RB1, GLI3, RAB24, ARHGEF1, CNTN3, TFRC, REXO2, EMP1, PRRC2A, TFPI2, EGFL7, CUTA, JUN, APBA2, ENG, DAPK1, COL14A1, LGALS8, PSMD4, LYZ, LIF, F8, RCOR1, MB,
GPR87, IGHV1-69, HLA-B, PLCB2, STAT1, TIMP4, CXCL14, BCL2L1, HGD, C1D, GAL, SLC71A1, OR10K1, C8G, DCTD, FASLG, LGALS7B, SYN2, ADH7, IRF6, MTBP, MYOG, VIP, HLA-C, MAGEB1,
DHX15, ADK, HEXB, PLAU, BCCIP, IFNA17, NDRG1, CENPH, ERBB2, BGN, EGF, GALE, MSH2, SEPSECS, HPGDS, IMMT, MFN2, HK3, H2AC20, H2AC19, H2AC18, SPTAN1, EIF4A3, TBX1, EREG,
REV3L, PXT1, DLL1, SLMAP, ANO1, VEGFC, ATM, EIF4A1, PMS1, IFNA4, DTNBP1, MAPK4, FOXP4, HOXA3, MUC5B, FBRS, TH, PRKAA2, SERPINB4, IL2, MYCBP2, PML, PIDD1, SSNA1, TRPA1,
LIAS, SALL3, SERPINB6, TAGLN, CAPN7, MYBPC1, S100A11, PTP4A3, MED12, MPIG6B, RBMX, ASAH1, EIF4G1, DPM1, RPS19, CAMP, TNFSF10, HLA-A, FOS, MSRA, LAMA3, CYGB, RHOB, SLC35E2B, CST5,
HYAL2, IFNB1, FURIN, SLC10A1, PRAMEF12, CALD1, OCM2, CSF2, MIR21, MLH1, MED28, CTDSPL, OCM, MEFV, LONP1, APCS, SEBOX, EPS15, SEC62, INPP4B, SST, PGM3, KRT10, HNRNPDL, PDLIM2,
ALG1, ARID4A, CFP, CHSY3, HAMP, RPP21, MAGEC1, PLAAT5, POLA1, BATF2, FANCA, INS, CLIP1, EBP, ESR1, TAP1, LCTL, ITGA2, ADA, PRR20E, PRR20C, ZMYND11, PRR20A, STK17A, HDAC6,
CYP11B1, HTATIP2, BCAN, PFDN4, MAPK1IP1L, PPP2R2B, GALNT3, AURKA, PCDH17, ARR3, STC2, OR10R2, EVPL, TIMD4, MIR19A, NDUFA13, CHPF, DCTN1, ATXN3, OR10K2, PAG1, ZFX, HOXA2, ROS1, SON,
MT1E, PRP4K, TLK1, SETD2, STK4, MT2A, STAB2, PCDH11Y, MAP4K5, ZFY, PRKD3, PLK4, PCDH11X, MED25, SEPTIN1, HS3ST1, KRT13, WIF1, CRKL, ITGAV, GREM2, SFRP2, HPD, MARK2, SOX13,
PTK7, APTX, ERCC6, SETX, STC1, KLF17, MUC15, EGR2, CCN2, GABRD, NOCT, TOMM20, CST7, MAL, DYRK1A, EPHA2, FLNC, ATG7, HIRA, PIGG, SGTA, PLK2, HNRNPC, SGCB, DUT,
KL, IL31RA, TRIM32, GNPTAB, TRAF3, CPSF4, PLS1, MYH4, HAUS3, GLI2, CNDP2, CAND1, ZNF148, GDF5, MYCBP, NAT10, SFRP1, COL6A3, NLRP1, PDZD4, DCT, FUT8, DNASE1, SBDS, A4GALT,
POLE, SMO, TBX4, PHIP, IFNG, CD46, PMP22, RNASE1, PLK1, LPAR5, PRKCZ, RUNX3, EWSR1, UTRN, TAPBP, GPC3, NANS, KIF1B, TMPRSS13, LTA, ABCD3, ELP1, ITGA7, BECN1, MBD1,
CCL20, TNFRSF1B, GJB1, LPAR4, THEM4, FANCB, PSME3, PIKFYVE, ZNF35, SRSF2, IGHA1, SEPTIN9, NLK, FGG, PPARGC1B, BMI1, TUBGCP4, SLC12A6, PFN1, TGM1, SRY, RETREG1, FGF23, AHI1, PCSK6,
HACL2, SPTBN1, S100A8, PTS, NPM1, WRNIP1, SMARCA5, ATXN2, H1-3, EDA, H3C13, H3C15, H3C14, PON1, SNAPIN, DMBT1, HSF1, MFRP, PRDX2, RAD23B, CD55, COL18A1, POLD1, RGS11, LITAF,
HYAL1, FGFR2, CLPB, GDF6, CACYBP, RGS10, PPFIA1, USF2, PEX2, MYH1, AQP3, MASP1, HCFC1, IGHV3-30, ADGRV1, F13B, TPBG, DMD, SCGB1D1, DTX1, TBK1, LMNB1, SECISBP2, RAB13, RAET1E,
H2AX, MAGEE1, CHST3, H3-7, SRL, CA10, SEMG1, EVC, H3-3A, H3-3B, HNRNPL, TNFRSF9, TNFRSF14, PSMB4, P4HTM, ITGA9, AHCY, MIR27B, GDNF, MIR192, FLAD1, PTGER3, TERF2, KERA, BSG,
S100B, PXDN, DAG1, NBN, MYF5, DSE, RPL22, ITGB1, MRI1, METTL13, CLIC1, G3BP1, MIR214, PTGER2, TWNK, POLB, YIPF1, MIR93, YWHAH, MINK1, HSPG2, RAB10, NASP, HAP1, ITGA5,
LAMP1, SCNN1B, MATK, MIR203A, SNRPD1, PAK4, CALCOCO2, SALL1, IL24, INSIG1, WIPF2, PDCD1LG2, SOX2, GRIK4, CSTA, ACTG2, IK, MIR31, GPR162, HMOX2, SCN4A, CPZ, MMP23B, MMP25, UBA52,
FADD, ZYX, MIR210, SCNN1A, AKR1A1, RGN, RNASEL, SALL4, ASPSCR1, IDUA, GJA4, MAPK1, CNTN2, DAP, TMPRSS2, CS, CES1, TRPM8, CLEC3A, CASQ1, CASQ2, MYOD1, CAV3, COL7A1, CLEC2B,
KCNJ10, CLEC10A, P2RX3, PNMA2, STK11, DSG3, MTHFR, CYLD, PAX7, DKK1, TRPC7, CADM1, CHRM3, IGF1, POMC, ISL1, CD24, SLC18A3, HK2, SERPINA5, ZHX2, SORD, CALB2, RASSF1, GZMB,
GRB2, ADAMTS13, ACE2, RELN, TGFB3, SCN10A, ERCC1, BCHE, SLC17A7, TGFBR2, SLC17A6, RDH11, BMP7, AIRE, CXCR4, GNE, CALB1, DHH, ZNF77, F9, LYVE1, TPH1, VCL
